# isotretinoin

Organism: Homo sapiens
Source: DrugCentral

Targets (12):
- OR51E2 (olfactory receptor family 51 subfamily E member 2): pIC50 6.8; gpcr
- RARA (retinoic acid receptor alpha): pED50 8.229; nuclear hormone receptor
- RARB (retinoic acid receptor beta): inhibitor; mechanism of action; nuclear hormone receptor
- MAPK14 (mitogen-activated protein kinase 14): pIC50 5.597; kinase
- HSD17B6 (hydroxysteroid 17-beta dehydrogenase 6): pKi 5.398; enzyme
- ADRA2B (adrenoceptor alpha 2B): pKi 5.52; gpcr
- MAPK1 (mitogen-activated protein kinase 1): pIC50 6.335; kinase
- HTR2B (5-hydroxytryptamine receptor 2B): pKi 6.268; gpcr
- RDH5 (retinol dehydrogenase 5): pKi 7; enzyme
- ADORA3 (adenosine A3 receptor): pKi 5.628; gpcr
- DHRS9 (dehydrogenase/reductase 9): pKi 4.523; enzyme
- ADH4 (alcohol dehydrogenase 4 (class II), pi polypeptide): pKi 5.523; enzyme
